# Abnormality of secondary sexual hair

Organism: Homo sapiens
Source: Human Phenotype Ontology gene annotations

Abnormality of the growth of secondary sexual hair, which normally ensues during puberty. In males, secondary sexual hair usually comprises body hair, including underarm, abdominal, chest, and pubic hair. In females, secondary sexual hair usually comprises a lesser degree of body hair, most prominently underarm and pubic hair.

Genes with this phenotype in their diseases (21):
- PSMC3IP (PSMC3 interacting protein): 46,XX gonadal dysgenesis (ORPHA:243, very frequent)
- GLI2 (GLI family zinc finger 2): Combined pituitary hormone deficiencies, genetic forms (ORPHA:95494, frequent)
- LHX4 (LIM homeobox 4): Combined pituitary hormone deficiencies, genetic forms (ORPHA:95494, frequent)
- FSHR (follicle stimulating hormone receptor): 46,XX gonadal dysgenesis (ORPHA:243, very frequent)
- POU1F1 (POU class 1 homeobox 1): Combined pituitary hormone deficiencies, genetic forms (ORPHA:95494, frequent)
- HESX1 (HESX homeobox 1): Combined pituitary hormone deficiencies, genetic forms (ORPHA:95494, frequent)
- MSH4 (mutS homolog 4): 46,XX gonadal dysgenesis (ORPHA:243, very frequent)
- BMP15 (bone morphogenetic protein 15): 46,XX gonadal dysgenesis (ORPHA:243, very frequent)
- SPIDR (scaffold protein involved in DNA repair): 46,XX gonadal dysgenesis (ORPHA:243, very frequent)
- PROP1 (PROP paired-like homeobox 1): Combined pituitary hormone deficiencies, genetic forms (ORPHA:95494, frequent); Non-acquired panhypopituitarism (ORPHA:90695, frequent)
- SOX3 (SRY-box transcription factor 3): Non-acquired panhypopituitarism (ORPHA:90695, frequent)
- BNC1 (basonuclin zinc finger protein 1): 46,XX gonadal dysgenesis (ORPHA:243, very frequent)
- NUP107 (nucleoporin 107): 46,XX gonadal dysgenesis (ORPHA:243, very frequent)
- MRPS22 (mitochondrial ribosomal protein S22): 46,XX gonadal dysgenesis (ORPHA:243, very frequent)
- OTX2 (orthodenticle homeobox 2): Combined pituitary hormone deficiencies, genetic forms (ORPHA:95494, frequent)
- POLR3H (RNA polymerase III subunit H): 46,XX gonadal dysgenesis (ORPHA:243, very frequent)
- AR (androgen receptor): Partial androgen insensitivity syndrome (ORPHA:90797, occasional)
- FOXA2 (forkhead box A2): Combined pituitary hormone deficiencies, genetic forms (ORPHA:95494, frequent)
- NR5A1 (nuclear receptor subfamily 5 group A member 1): 46,XX gonadal dysgenesis (ORPHA:243, very frequent)
- FIGLA (folliculogenesis specific bHLH transcription factor): 46,XX gonadal dysgenesis (ORPHA:243, very frequent)
- ZSWIM7 (zinc finger SWIM-type containing 7): 46,XX gonadal dysgenesis (ORPHA:243, very frequent)

Further genes annotated to more specific terms (71):
- CDSN (corneodesmosin)
- KRT74 (keratin 74)
- NSMF (NMDA receptor synaptonuclear signaling and neuronal migration factor)
- ZBTB20 (zinc finger and BTB domain containing 20)
- FGF8 (fibroblast growth factor 8)
- LSS (lanosterol synthase)
- FGFR1 (fibroblast growth factor receptor 1)
- FAT4 (FAT atypical cadherin 4)
- MDM2 (MDM2 proto-oncogene)
- PROKR2 (prokineticin receptor 2)
- GNRHR (gonadotropin releasing hormone receptor)
- EPS8L3 (EPS8 signaling adaptor L3)
- COL17A1 (collagen type XVII alpha 1 chain)
- CYB5A (cytochrome b5 type A)
- FSHB (follicle stimulating hormone subunit beta)
- ESR1 (estrogen receptor 1)
- DHX37 (DEAH-box helicase 37)
- GNRH1 (gonadotropin releasing hormone 1)
- HLA-DRA (major histocompatibility complex, class II, DR alpha)
- WDR11 (WD repeat domain 11)
- ITGB4 (integrin subunit beta 4)
- NR0B1 (nuclear receptor subfamily 0 group B member 1)
- GJB2 (gap junction protein beta 2)
- ANOS1 (anosmin 1)
- WT1 (WT1 transcription factor)
- TAC3 (tachykinin precursor 3)
- RPL21 (ribosomal protein L21)
- ZFPM2 (zinc finger protein, FOG family member 2)
- SOX10 (SRY-box transcription factor 10)
- APCDD1 (APC down-regulated 1)
- DSC3 (desmocollin 3)
- SRA1 (steroid receptor RNA activator 1)
- APOE (apolipoprotein E)
- DUSP6 (dual specificity phosphatase 6)
- GJB6 (gap junction protein beta 6)
- FOXL2 (forkhead box L2)
- SRY (sex determining region Y)
- PROK2 (prokineticin 2)
- TBX3 (T-box transcription factor 3)
- AXIN2 (axin 2)
- KCTD1 (potassium channel tetramerization domain containing 1)
- KISS1 (KiSS-1 metastasis suppressor)
- TP63 (tumor protein p63)
- SOX9 (SRY-box transcription factor 9)
- FGF17 (fibroblast growth factor 17)
- LIPH (lipase H)
- CHD7 (chromodomain helicase DNA binding protein 7)
- CCDC141 (coiled-coil domain containing 141)
- SEMA3A (semaphorin 3A)
- VAMP7 (vesicle associated membrane protein 7)
- KISS1R (KISS1 receptor)
- AXL (AXL receptor tyrosine kinase)
- CCBE1 (collagen and calcium binding EGF domains 1)
- SEMA3E (semaphorin 3E)
- LPAR6 (lysophosphatidic acid receptor 6)
- FEZF1 (FEZ family zinc finger 1)
- CYP17A1 (cytochrome P450 family 17 subfamily A member 1)
- HR (HR lysine demethylase and nuclear receptor corepressor)
- SNRPE (small nuclear ribonucleoprotein polypeptide E)
- ADAMTS3 (ADAM metallopeptidase with thrombospondin type 1 motif 3)
- WWOX (WW domain containing oxidoreductase)
- PPP2R3C (protein phosphatase 2 regulatory subunit B''gamma)
- FLRT3 (fibronectin leucine rich transmembrane protein 3)
- TACR3 (tachykinin receptor 3)
- HS6ST1 (heparan sulfate 6-O-sulfotransferase 1)
- MAP3K1 (mitogen-activated protein kinase kinase kinase 1)
- SPRY4 (sprouty RTK signaling antagonist 4)
- ORC6 (origin recognition complex subunit 6)
- PSMB8 (proteasome 20S subunit beta 8)
- LHB (luteinizing hormone subunit beta)
- GATA4 (GATA binding protein 4)

Identifier: HP:0009888
Parent terms: is a Abnormal hair morphology
Child terms with annotated genes: Abnormality of the pubic hair (72); Abnormality of the axillary hair (70)
